Organism: Rattus norvegicus
Source: Gene Ontology annotations
Aspect: molecular function
Evidence codes: IBA biological aspect of ancestor; IDA direct assay; IEA electronic annotation; IPI physical interaction; ISO sequence orthology

Genes annotated directly (1):
- C3ar1: enables, IDA PMID:15292245; IDA PMID:9464274; IPI with C3 PMID:9464274; IEA; 2 more

GO term: complement component C3a receptor activity
Combining with the C3a product of the complement cascade and transmitting the signal from one side of the membrane to the other to initiate a change in cell activity.
Identifier: GO:0004876
Parent terms: is a complement receptor activity
